Gene list: TG(20:3(5Z,8Z,11Z)/14:0/20:4(5Z,8Z,11Z,14Z))
Species: Homo sapiens
Database: Harmonizome dataset HMDB Metabolites of Enzymes
Link: http://www.hmdb.ca/metabolites/HMDB50876
Set type: metabolite
Association: protein-metabolite associations by manual literature curation
Measurement: association by literature curation

Genes (34):
APOA1, APOA4, APOA5, APOB, APOC3, APOE, CD36, CEL, CES1, CETP, CPT1A, CPT1B, CPT2, DGAT1, DGAT2, LIPA, LIPC, LIPE, LIPF, LIPG, LPL, MGLL, MOGAT1, MOGAT2, MOGAT3,
MTTP, P4HB, PLB1, PNLIP, PNLIPRP1, PNLIPRP2, PNPLA3, PNPLA4, SLC27A1
